# detoxification of zinc ion

Organism: Rattus norvegicus
Source: Gene Ontology annotations
Aspect: biological process
Evidence codes: IBA biological aspect of ancestor

Any process that reduces or removes the toxicity of zinc ion. These include transport of zinc away from sensitive areas and to compartments or complexes whose purpose is sequestration of zinc ion.

Genes annotated directly (2):
- Slc30a1 (solute carrier family 30 member 1): involved in, IBA
- Slc30a10 (solute carrier family 30, member 10): involved in, IBA

Identifier: GO:0010312
Parent terms: is a detoxification of inorganic compound; part of stress response to zinc ion
